Organism: Mus musculus
Source: Gene Ontology annotations
Aspect: cellular component
Evidence codes: IEA electronic annotation; IMP mutant phenotype; ISO sequence orthology

Genes annotated directly (5):
- Uvrag (UV radiation resistance associated gene): colocalizes with, IEA; ISO
- Xrcc5 (X-ray repair complementing 5): part of, IEA; ISO
- Prkdc: part of, IEA; ISO
- Zbtb7a (zinc finger and BTB domain containing 7a): colocalizes with, IMP PMID:26446488
- Xrcc6 (X-ray repair cross complementing 6): part of, ISO

GO term: DNA-dependent protein kinase complex
A protein complex that is involved in the repair of DNA double-strand breaks and, in mammals, V(D)J recombination events. It consists of the DNA-dependent protein kinase catalytic subunit (DNA-PKcs) and the DNA end-binding heterodimer Ku.
Identifier: GO:0070418
Synonyms: DNA-PK complex; DNA-PK-Ku antigen complex
Parent terms: is a nuclear protein-containing complex; is a serine/threonine protein kinase complex
